Organism: Homo sapiens
Source: DisGeNET, all sources
Class: Congenital Abnormality

Score 0.3 or more (1):
EFNB2

Score 0.1 to 0.3 (2):
EYA1, SIX1

Score below 0.1, mostly text-mined (8):
CFTR, HRES1, PLP1, RAB4A, TTF1, GABBR2, SMUG1, CHFR

Disease: Congenital absence of lung
UMLS: C0265780
